Pathway: paracetamol response pathway
Species: Rattus norvegicus
Database: Rat Genome Database Pathway Ontology annotations
Description: A pathway triggered by exposure to paracetamol, a widely used analgesic also known as acetaminophen. Paracetamol overdose is associated with hepatic toxicity and a leading cause of liver failure.
Identifier: PW:0001526
Parent terms: is a toxin and toxicant response pathway
Evidence codes: ISO sequence orthology

Genes annotated directly (1):
- Cyp2e1 (cytochrome P450, family 2, subfamily e, polypeptide 1): ISO PMID:22998987
